# RNA polymerase III type 3 promoter sequence-specific DNA binding (GO:0001006)

Organism: Homo sapiens
Source: miEAA, GO Annotations indirect mature

microRNAs (74):
- hsa-miR-6514-3p
- hsa-miR-377-5p
- hsa-miR-214-5p
- hsa-miR-99a-5p
- hsa-miR-30c-5p
- hsa-miR-6808-5p
- hsa-miR-196b-5p
- hsa-miR-3188
- hsa-miR-3612
- hsa-miR-484
- hsa-miR-550a-3-5p
- hsa-miR-17-3p
- hsa-miR-665
- hsa-miR-27b-3p
- hsa-miR-302f
- hsa-miR-4649-3p
- hsa-miR-193a-5p
- hsa-miR-5186
- hsa-miR-373-3p
- hsa-miR-16-5p
- hsa-miR-550a-5p
- hsa-miR-181b-5p
- hsa-miR-6511a-5p
- hsa-miR-877-3p
- hsa-miR-1238-3p
- hsa-miR-99b-5p
- hsa-miR-4257
- hsa-miR-155-5p
- hsa-miR-4768-3p
- hsa-miR-3160-3p
- hsa-miR-101-3p
- hsa-miR-6086
- hsa-miR-27a-3p
- hsa-miR-219b-3p
- hsa-let-7c-5p
- hsa-miR-940
- hsa-miR-4267
- hsa-miR-455-3p
- hsa-miR-6771-5p
- hsa-miR-144-3p
- hsa-miR-6499-3p
- hsa-miR-100-5p
- hsa-miR-744-5p
- hsa-miR-4722-5p
- hsa-miR-670-3p
- hsa-miR-558
- hsa-miR-6746-5p
- hsa-miR-6736-3p
- hsa-miR-497-5p
- hsa-miR-650
- hsa-miR-128-3p
- hsa-miR-199a-3p
- hsa-miR-4487
- hsa-miR-224-5p
- hsa-miR-7160-5p
- hsa-miR-7977
- hsa-miR-1827
- hsa-miR-6516-5p
- hsa-miR-29b-2-5p
- hsa-miR-1910-3p
- hsa-miR-1247-3p
- hsa-miR-659-3p
- hsa-miR-520c-3p
- hsa-miR-6767-3p
- hsa-miR-1271-3p
- hsa-miR-564
- hsa-miR-4268
- hsa-miR-218-5p
- hsa-miR-92a-3p
- hsa-miR-2467-3p
- hsa-miR-6893-5p
- hsa-miR-125a-5p
- hsa-miR-6811-3p
- hsa-miR-496
